Pan troglodytes: curated Gene Ontology annotations (part 1 of 7)
Source: UniProt-GOA
Evidence codes: EXP inferred from experiment; IDA direct assay; IPI physical interaction; ISS sequence or structural similarity; NAS non-traceable author statement; ND no data

(2S)-2-aminobutanoate:2-oxoglutarate transaminase activity (molecular function, GO:0120554)
- GOT1 (Aspartate aminotransferase, cytoplasmic): enables, ISS

3',5'-cyclic-GMP phosphodiesterase activity (molecular function, GO:0047555)
- PDE9A (High affinity cGMP-specific 3',5'-cyclic phosphodiesterase 9A): enables, ISS

3'-5' exonuclease activity (molecular function, GO:0008408)
- APEX1 (DNA repair nuclease/redox regulator APEX1): enables, ISS

3'-tRNA processing endoribonuclease activity (molecular function, GO:0042781)
- ELAC2 (Zinc phosphodiesterase ELAC protein 2): enables, ISS

3-galactosyl-N-acetylglucosaminide 4-alpha-L-fucosyltransferase activity (molecular function, GO:0017060)
- FUT5 (4-galactosyl-N-acetylglucosaminide 3-alpha-L-fucosyltransferase FUT5): enables, ISS
- FUT3 (3-galactosyl-N-acetylglucosaminide 4-alpha-L-fucosyltransferase FUT3): enables, ISS

4-galactosyl-N-acetylglucosaminide 3-alpha-L-fucosyltransferase activity (molecular function, GO:0017083)
- FUT9 (4-galactosyl-N-acetylglucosaminide 3-alpha-L-fucosyltransferase 9): enables, ISS
- FUT6 (4-galactosyl-N-acetylglucosaminide 3-alpha-L-fucosyltransferase FUT6): enables, ISS
- FUT5: enables, ISS
- FUT4 (Alpha-(1,3)-fucosyltransferase 4): enables, ISS
- FUT3: enables, ISS

5'-nucleotidase activity (molecular function, GO:0008253)
- ACP3 (acid phosphatase): enables, ISS

7SK snRNA binding (molecular function, GO:0097322)
- CCNT1 (Cyclin-T1): enables, ISS

ADP binding (molecular function, GO:0043531)
- NOD2 (Nucleotide-binding oligomerization domain-containing protein 2): enables, ISS

ATP binding (molecular function, GO:0005524)
- EPHB6 (Ephrin type-B receptor 6): enables, ISS
- HSP90AA1 (Heat shock protein HSP 90-alpha): enables, ISS
- ABCF1 (ATP-binding cassette sub-family F member 1): enables, ISS

ATP hydrolysis activity (molecular function, GO:0016887)
- CFTR (Cystic fibrosis transmembrane conductance regulator): enables, ISS
- DDX39B (Spliceosome RNA helicase DDX39B): enables, ISS
- ACTB (Actin, cytoplasmic 1): enables, ISS

C-C chemokine receptor activity (molecular function, GO:0016493)
- MRGPRX2 (Mas-related G protein-coupled receptor member X2): enables, ISS
- CCR5 (C-C chemokine receptor type 5): enables, ISS

C-X-C motif chemokine 12 receptor activity (molecular function, GO:0038147)
- CXCR4 (C-X-C chemokine receptor type 4): enables, ISS

CCR6 chemokine receptor binding (molecular function, GO:0031731)
- DEFB4A (Defensin beta 4A): enables, ISS
- DEFB1 (Beta-defensin 1): enables, ISS

D1 dopamine receptor binding (molecular function, GO:0031748)
- CAV2 (Caveolin-2): enables, ISS PMID:15569306

DNA binding (molecular function, GO:0003677)
- ZBTB32 (Zinc finger and BTB domain-containing protein 32): enables, ISS
- ERCC1 (DNA excision repair protein ERCC-1): contributes to, ISS
- MYC (Myc proto-oncogene protein): enables, ISS
- HESX1 (Homeobox expressed in ES cells 1): enables, ISS
- SOX9 (Transcription factor SOX-9): enables, ISS
- HMGB2 (High mobility group protein B2): enables, ISS
- PPARGC1A (Peroxisome proliferator-activated receptor gamma coactivator 1-alpha): enables, ISS
- FOXP2 (Forkhead box protein P2): enables, ISS
- APP (Amyloid-beta precursor protein): enables, ISS

DNA binding, bending (molecular function, GO:0008301)
- HMGB3 (High mobility group protein B3): enables, ISS
- HMGB2: enables, ISS

DNA hairpin binding (molecular function, GO:0032448)
- NR0B1 (Nuclear receptor subfamily 0 group B member 1): enables, ISS

DNA-(abasic site) binding (molecular function, GO:0140431)
- APEX1: enables, ISS

DNA-(apurinic or apyrimidinic site) endonuclease activity (molecular function, GO:0003906)
- APEX1: enables, ISS

DNA-binding transcription activator activity, RNA polymerase II-specific (molecular function, GO:0001228)
- SOX9: enables, ISS

DNA-binding transcription factor activity (molecular function, GO:0003700)
- GLI3 (Transcription activator GLI3): enables, ISS
- NANOG (Homeobox protein NANOG): enables, ISS
- MEOX1 (Homeobox protein MOX-1): enables, ISS
- LHX1 (LIM/homeobox protein Lhx1): enables, ISS
- AR (Androgen receptor): enables, ISS

DNA-binding transcription factor activity, RNA polymerase II-specific (molecular function, GO:0000981)
- MYC: enables, ISS
- SOX9: enables, ISS

DNA-binding transcription factor binding (molecular function, GO:0140297)
- EIF4E (Eukaryotic translation initiation factor 4E): enables, ISS
- RB1 (Retinoblastoma-associated protein): enables, ISS

DNA-binding transcription repressor activity, RNA polymerase II-specific (molecular function, GO:0001227)
- NANOG: enables, ISS

E-box binding (molecular function, GO:0070888)
- MYC: enables, ISS

G protein-coupled acetylcholine receptor activity (molecular function, GO:0016907)
- CHRM2 (Muscarinic acetylcholine receptor M2): enables, ISS
- CHRM3 (Muscarinic acetylcholine receptor M3): enables, ISS

G protein-coupled opioid receptor activity (molecular function, GO:0004985)
- MRGPRX2: enables, ISS

G protein-coupled receptor activity (molecular function, GO:0004930)
- MRGPRX2: enables, ISS
- FPR1 (N-formyl peptide receptor 1): enables, ISS
- OPRM1 (Mu-type opioid receptor): enables, ISS
- ADGRG1 (Adhesion G protein-coupled receptor G1): enables, ISS

G protein-coupled serotonin receptor activity (molecular function, GO:0004993)
- HTR6 (5-hydroxytryptamine receptor 6): enables, ISS
- HTR1E (5-hydroxytryptamine receptor 1E): enables, ISS
- HTR1F (5-hydroxytryptamine receptor 1F): enables, ISS
- HTR1B (5-hydroxytryptamine receptor 1B): enables, ISS
- HTR1A (5-hydroxytryptamine receptor 1A): enables, ISS

G-protein alpha-subunit binding (molecular function, GO:0001965)
- OPRM1: enables, ISS

G-quadruplex RNA binding (molecular function, GO:0002151)
- AFF2 (AF4/FMR2 family member 2): enables, ISS

GDP binding (molecular function, GO:0019003)
- RAP1B (Ras-related protein Rap-1b): enables, ISS

GDP-dissociation inhibitor activity (molecular function, GO:0005092)
- NGB (Neuroglobin): enables, ISS

GTP binding (molecular function, GO:0005525)
- TUBA1B (Tubulin alpha-1B chain): enables, ISS
- RAP1B: enables, ISS

GTPase activity (molecular function, GO:0003924)
- TUBA1B: enables, ISS
- EEF1A1 (Elongation factor 1-alpha 1): enables, ISS
- RAP1B: enables, ISS
- DNM1L (Dynamin-1-like protein): enables, ISS

Gq/11-coupled serotonin receptor activity (molecular function, GO:0001587)
- HTR2C (5-hydroxytryptamine receptor 2C): enables, ISS

HLA-A specific inhibitory MHC class I receptor activity (molecular function, GO:0030107)
- LIRa (Ig-like domain-containing protein): enables, ISS

HLA-B specific inhibitory MHC class I receptor activity (molecular function, GO:0030109)
- LIRa: enables, ISS

HLA-E specific inhibitory MHC class Ib receptor activity (molecular function, GO:0062082)
- KLRC1 (NKG2-A/NKG2-B type II integral membrane protein): enables, ISS

L-aspartate:2-oxoglutarate transaminase activity (molecular function, GO:0004069)
- GOT1: enables, ISS

L-cysteine:2-oxoglutarate transaminase activity (molecular function, GO:0047801)
- GOT1: enables, ISS

L-lactate dehydrogenase (NAD+) activity (molecular function, GO:0004459)
- LDHB (L-lactate dehydrogenase B chain): enables, ISS
- LDHA (L-lactate dehydrogenase A chain): enables, ISS

MAP kinase activity (molecular function, GO:0004707)
- MAPK14 (Mitogen-activated protein kinase 14): enables, ISS; enables, ISS PMID:7914033
- MAPK13 (Mitogen-activated protein kinase 13): enables, ISS

MAP kinase kinase activity (molecular function, GO:0004708)
- PAK3 (Serine/threonine-protein kinase PAK 3): enables, ISS

MAP kinase kinase kinase activity (molecular function, GO:0004709)
- MOS (Proto-oncogene serine/threonine-protein kinase mos): enables, ISS

MAP kinase phosphatase activity (molecular function, GO:0033549)
- DUSP29 (Dual specificity phosphatase 29): enables, ISS

MHC class I protein binding (molecular function, GO:0042288)
- LIRa: enables, ISS

MHC class I receptor activity (molecular function, GO:0032393)
- LIRa: enables, ISS

MHC class II protein complex binding (molecular function, GO:0023026)
- CD4 (T-cell surface glycoprotein CD4): enables, ISS

N,N-dimethylaniline monooxygenase activity (molecular function, GO:0004499)
- FMO3 (Flavin-containing monooxygenase 3): enables, ISS

N-acetyl-beta-D-glucosaminide beta-(1,3)-galactosyltransferase activity (molecular function, GO:0008499)
- B3GALT1 (Beta-1,3-galactosyltransferase 1): enables, ISS

N-acetyllactosaminide alpha-2,3-sialyltransferase activity (molecular function, GO:0008118)
- ST3GAL4 (CMP-N-acetylneuraminate-beta-galactosamide-alpha-2,3-sialyltransferase 4): enables, ISS
- ST3GAL6 (Type 2 lactosamine alpha-2,3-sialyltransferase): enables, ISS

N-acylneuraminate cytidylyltransferase activity (molecular function, GO:0008781)
- CMAS (N-acylneuraminate cytidylyltransferase): enables, ISS
- G2HFH1 (N-acylneuraminate cytidylyltransferase): enables, ISS

N-acylsphingosine amidohydrolase activity (molecular function, GO:0017040)
- ASAH1 (Acid ceramidase): enables, ISS

NADH dehydrogenase (ubiquinone) activity (molecular function, GO:0008137)
- NDUFB7 (NADH dehydrogenase [ubiquinone] 1 beta subcomplex subunit 7): enables, ISS
- MT-ND3 (NADH-ubiquinone oxidoreductase chain 3): enables, ISS
- NDUFS2 (NADH dehydrogenase [ubiquinone] iron-sulfur protein 2, mitochondrial): enables, ISS
- MT-ND4L (NADH-ubiquinone oxidoreductase chain 4L): enables, ISS
- NDUFS8 (NADH dehydrogenase [ubiquinone] iron-sulfur protein 8, mitochondrial): enables, ISS; contributes to, ISS
- NDUFS3 (NADH dehydrogenase [ubiquinone] iron-sulfur protein 3, mitochondrial): enables, ISS
- NDUFS7 (NADH dehydrogenase [ubiquinone] iron-sulfur protein 7, mitochondrial): enables, ISS
- NDUFV1 (NADH dehydrogenase [ubiquinone] flavoprotein 1, mitochondrial): enables, ISS
- NDUFS4 (NADH dehydrogenase [ubiquinone] iron-sulfur protein 4, mitochondrial): contributes to, ISS
- MT-ND2 (NADH-ubiquinone oxidoreductase chain 2): enables, ISS
- NDUFS1 (NADH-ubiquinone oxidoreductase 75 kDa subunit, mitochondrial): enables, ISS; contributes to, ISS
- MT-ND6 (NADH-ubiquinone oxidoreductase chain 6): enables, ISS
- MT-ND1 (NADH-ubiquinone oxidoreductase chain 1): enables, ISS
- MT-ND4 (NADH-ubiquinone oxidoreductase chain 4): enables, ISS
- MT-ND5 (NADH-ubiquinone oxidoreductase chain 5): enables, ISS
- NDUFV2 (NADH dehydrogenase [ubiquinone] flavoprotein 2, mitochondrial): enables, ISS

NADH dehydrogenase activity (molecular function, GO:0003954)
- NDUFS2: contributes to, ISS
- NDUFS8: contributes to, ISS
- NDUFS3: enables, ISS
- NDUFS7: contributes to, ISS

NMDA glutamate receptor activity (molecular function, GO:0004972)
- GRIN2A (Glutamate receptor ionotropic, NMDA 2A): enables, ISS

O-fucosylpeptide 3-beta-N-acetylglucosaminyltransferase activity (molecular function, GO:0033829)
- MFNG (Beta-1,3-N-acetylglucosaminyltransferase manic fringe): enables, ISS

PDZ domain binding (molecular function, GO:0030165)
- CRIPT (Cysteine-rich PDZ-binding protein): enables, ISS

RNA binding (molecular function, GO:0003723)
- NR0B1: enables, ISS
- RBMX (RNA-binding motif protein, X chromosome): enables, ISS

RNA helicase activity (molecular function, GO:0003724)
- DDX5 (Probable ATP-dependent RNA helicase DDX5): enables, ISS

RNA nuclease activity (molecular function, GO:0004540)
- ANG (Angiogenin): enables, ISS

RNA polymerase II cis-regulatory region sequence-specific DNA binding (molecular function, GO:0000978)
- NRF1 (Nuclear respiratory factor 1 NLS/DNA-binding dimerisation domain-containing protein): enables, ISS
- HESX1: enables, ISS
- SOX9: enables, ISS
- RBMX: enables, ISS

RNA polymerase II transcription regulatory region sequence-specific DNA binding (molecular function, GO:0000977)
- CUX1 (Homeobox protein cut-like): enables, ISS (occurs in cortical layer II; occurs in cortical layer III)

RNA polymerase binding (molecular function, GO:0070063)
- BRCA1 (Breast cancer type 1 susceptibility protein homolog): enables, ISS

Rab GDP-dissociation inhibitor activity (molecular function, GO:0005093)
- GDI1 (Rab GDP dissociation inhibitor alpha): enables, ISS

acetyl-CoA C-acyltransferase activity (molecular function, GO:0003988)
- HADHB (Trifunctional enzyme subunit beta, mitochondrial): enables, ISS

acetyl-CoA C-myristoyltransferase activity (molecular function, GO:0050633)
- HADHB: enables, ISS

acetylcholine binding (molecular function, GO:0042166)
- CHRM3: enables, ISS

acetylcholine receptor activity (molecular function, GO:0015464)
- CHRNA6 (Neuronal acetylcholine receptor subunit alpha-6): enables, ISS
- CHRNA4 (Neuronal acetylcholine receptor subunit alpha-4): enables, ISS

acetylcholine receptor binding (molecular function, GO:0033130)
- LYNX1 (Ly-6/neurotoxin-like protein 1): enables, ISS

acetylcholine receptor regulator activity (molecular function, GO:0030548)
- LYNX1: enables, ISS

acetylcholine-gated monoatomic cation-selective channel activity (molecular function, GO:0022848)
- CHRNA6: enables, ISS
- CHRNA4: enables, ISS

acetylglucosaminyltransferase activity (molecular function, GO:0008375)
- POMGNT2 (Protein O-linked-mannose beta-1,4-N-acetylglucosaminyltransferase 2): enables, ISS

acid phosphatase activity (molecular function, GO:0003993)
- ACP3: enables, ISS

actin binding (molecular function, GO:0003779)
- ANG: enables, ISS

activating MHC class Ib receptor activity (molecular function, GO:0062081)
- KLRC2 (NKG2-C type II integral membrane protein): enables, ISS

albendazole monooxygenase activity (molecular function, GO:0047638)
- FMO3: enables, ISS

all-trans-retinol dehydrogenase (NAD+) activity (molecular function, GO:0004745)
- ADH1B (All-trans-retinol dehydrogenase [NAD(+)] ADH1B): enables, ISS

all-trans-retinyl-ester hydrolase, 11-cis retinol forming activity (molecular function, GO:0052885)
- RPE65 (Retinoid isomerohydrolase): enables, ISS

alpha-(1,2)-fucosyltransferase activity (molecular function, GO:0031127)
- FUT1 (Galactoside alpha-(1,2)-fucosyltransferase 1): enables, ISS
- FUT2 (Galactoside alpha-(1,2)-fucosyltransferase 2): enables, ISS

alpha-(1->3)-fucosyltransferase activity (molecular function, GO:0046920)
- FUT4: enables, ISS

alpha-N-acetylneuraminate alpha-2,8-sialyltransferase activity (molecular function, GO:0003828)
- ST8SIA1 (Alpha-N-acetylneuraminide alpha-2,8-sialyltransferase): enables, ISS
- ST8SIA2 (Alpha-2,8-sialyltransferase 8B): enables, ISS
- ST8SIA3 (Alpha-N-acetylneuraminate alpha-2,8-sialyltransferase ST8SIA3): enables, ISS

alpha-actinin binding (molecular function, GO:0051393)
- ACTN1 (F-actin cross-linking protein): enables, ISS

ammonium channel activity (molecular function, GO:0008519)
- RHAG (Ammonium transporter Rh type A): enables, ISS
- RHCG (Ammonium transporter Rh type C): enables, ISS
- RHBG (Ammonium transporter Rh type B): enables, ISS

amyloid-beta binding (molecular function, GO:0001540)
- TGFB2 (Transforming growth factor beta): enables, ISS
- APOE (Apolipoprotein E): enables, ISS

anandamide 11,12 epoxidase activity (molecular function, GO:0062188)
- CYP2D6 (Cytochrome P450 2D6): enables, ISS

anandamide 14,15 epoxidase activity (molecular function, GO:0062189)
- CYP2D6: enables, ISS

anandamide 8,9 epoxidase activity (molecular function, GO:0062187)
- CYP2D6: enables, ISS

androgen binding (molecular function, GO:0005497)
- AR: enables, ISS

angiotensin type I receptor activity (molecular function, GO:0001596)
- AGTR1 (Type-1 angiotensin II receptor): enables, ISS

ankyrin binding (molecular function, GO:0030506)
- RHCG: enables, ISS

apolipoprotein binding (molecular function, GO:0034185)
- PCSK9 (Proprotein convertase subtilisin/kexin type 9): enables, ISS

aralkylamine N-acetyltransferase activity (molecular function, GO:0004059)
- AANAT (Serotonin N-acetyltransferase): enables, ISS

aspartic-type endopeptidase activity (molecular function, GO:0004190)
- REN (Renin): enables, ISS

beta-D-galactosyl-(1->3)-N-acetyl-beta-D-galactosaminide alpha-2,3- sialyltransferase activity (molecular function, GO:0047288)
- ST3GAL4: enables, ISS

beta-catenin binding (molecular function, GO:0008013)
- AR: enables, ISS

beta-galactoside (CMP) alpha-2,3-sialyltransferase activity (molecular function, GO:0003836)
- ST3GAL2 (CMP-N-acetylneuraminate-beta-galactosamide-alpha-2,3-sialyltransferase 2): enables, ISS
- ST3GAL1 (CMP-N-acetylneuraminate-beta-galactosamide-alpha-2,3-sialyltransferase 1): enables, ISS
- ST3GAL4: enables, ISS

beta-galactoside alpha-2,6-sialyltransferase activity (molecular function, GO:0003835)
- ST6GAL2 (Beta-galactoside alpha-2,6-sialyltransferase 2): enables, ISS

bicarbonate transmembrane transporter activity (molecular function, GO:0015106)
- CFTR: enables, ISS

bisphosphoglycerate mutase activity (molecular function, GO:0004082)
- PGAM4 (Probable phosphoglycerate mutase 4): enables, ISS

branched-chain 2-oxo acid dehydrogenase activity (molecular function, GO:0003863)
- BCKDHA (2-oxoisovalerate dehydrogenase subunit alpha, mitochondrial): enables, ISS; contributes to, ISS

calcium ion binding (molecular function, GO:0005509)
- TNNC1 (Troponin C, slow skeletal and cardiac muscles): enables, ISS
- PCDHB6 (Protocadherin beta-6): enables, ISS
- ANXA1 (Annexin A1): enables, ISS
- F9 (Coagulation factor IX): enables, ISS
- SELL (L-selectin): enables, ISS
- PCDHA7 (Protocadherin alpha-7): enables, ISS
- PCDHA4 (Protocadherin alpha-4): enables, ISS
- PCDHB8 (Protocadherin beta-8): enables, ISS

calcium-dependent phospholipid binding (molecular function, GO:0005544)
- ANXA1: enables, ISS

calmodulin binding (molecular function, GO:0005516)
- CDK5RAP2 (CDK5 regulatory subunit-associated protein 2): enables, ISS

cannabinoid receptor activity (molecular function, GO:0004949)
- CNR1 (Cannabinoid receptor 1): enables, ISS

carbon dioxide transmembrane transporter activity (molecular function, GO:0035379)
- RHCG: enables, ISS
- RHBG: enables, ISS

carbonate dehydratase activity (molecular function, GO:0004089)
- CA1 (Carbonic anhydrase 1): enables, ISS

cardiolipin binding (molecular function, GO:1901612)
- RPE65: enables, ISS

catechol O-methyltransferase activity (molecular function, GO:0016206)
- TOMT (Transmembrane O-methyltransferase): enables, ISS

chemoattractant activity (molecular function, GO:0042056)
- CCL3 (C-C motif chemokine 3): enables, ISS

chemokine activity (molecular function, GO:0008009)
- CCL3: enables, ISS

chloride channel activity (molecular function, GO:0005254)
- CFTR: enables, ISS

chloride channel inhibitor activity (molecular function, GO:0019869)
- CFTR: enables, ISS

chloride ion binding (molecular function, GO:0031404)
- ACE (Angiotensin-converting enzyme): enables, ISS

chloride transmembrane transporter activity (molecular function, GO:0015108)
- CFTR: enables, ISS

cholesterol binding (molecular function, GO:0015485)
- CD81 (CD81 antigen): enables, ISS

chromatin DNA binding (molecular function, GO:0031490)
- PPARGC1A: enables, ISS
- APEX1: enables, ISS

chromatin binding (molecular function, GO:0003682)
- SOX9: enables, ISS
- RBMX: enables, ISS
- ATRX (Chromatin remodeler ATRX): enables, ISS

chromatin-protein adaptor activity (molecular function, GO:0140463)
- MDC1 (Mediator of DNA damage checkpoint protein 1): enables, ISS

cis-regulatory region sequence-specific DNA binding (molecular function, GO:0000987)
- SOX9: enables, ISS
- HMGB2: enables, ISS

class II DNA-(apurinic or apyrimidinic site) endonuclease activity (molecular function, GO:0052720)
- APEX1: enables, ISS

collagen binding (molecular function, GO:0005518)
- DDR1 (Epithelial discoidin domain-containing receptor 1): enables, ISS
- ADGRG1: enables, ISS

complement component C3b binding (molecular function, GO:0001851)
- CR1 (Sushi domain-containing protein): enables, ISS

complement component C3b receptor activity (molecular function, GO:0004877)
- CR1: enables, ISS

complement component C4b binding (molecular function, GO:0001855)
- CR1: enables, ISS

complement component C4b receptor activity (molecular function, GO:0001861)
- CR1: enables, ISS

complement component C5a receptor activity (molecular function, GO:0004878)
- C5AR1 (C5a anaphylatoxin chemotactic receptor 1): enables, ISS

copper ion binding (molecular function, GO:0005507)
- ANG: enables, ISS
- SOD1 (Superoxide dismutase [Cu-Zn]): enables, ISS
- PRNP (Major prion protein): enables, ISS
- SNCA (Alpha-synuclein): enables, ISS

corticotropin receptor activity (molecular function, GO:0004978)
- MC5R (Melanocortin receptor 5): enables, ISS

creatine kinase activity (molecular function, GO:0004111)
- CKB (Creatine kinase B-type): enables, ISS
- CKM (Creatine kinase M-type): enables, ISS

cyanamide hydratase activity (molecular function, GO:0018820)
- CA1: enables, ISS

cyclin-dependent protein serine/threonine kinase activator activity (molecular function, GO:0061575)
- CCNT1: enables, ISS

cysteine-type endopeptidase activity (molecular function, GO:0004197)
- CASP3 (Caspase-3): enables, ISS
- CASP8 (Caspase-8): enables, ISS

cytidine deaminase activity (molecular function, GO:0004126)
- APOBEC3G (DNA dC->dU-editing enzyme APOBEC-3G): enables, ISS

cytochrome-c oxidase activity (molecular function, GO:0004129)
- MT-CO1 (Cytochrome c oxidase subunit 1): enables, ISS; contributes to, ISS
- MT-CO3 (Cytochrome c oxidase subunit 3): enables, ISS
- MT-CO2 (Cytochrome c oxidase subunit 2): enables, ISS; contributes to, ISS

cytokine activity (molecular function, GO:0005125)
- IL3 (Interleukin-3): enables, ISS

damaged DNA binding (molecular function, GO:0003684)
- ERCC1: enables, ISS
- APEX1: enables, ISS

death receptor binding (molecular function, GO:0005123)
- TMBIM1 (Transmembrane BAX inhibitor motif containing 1): enables, ISS

dipeptidyl-peptidase activity (molecular function, GO:0008239)
- DPP6 (A-type potassium channel modulatory protein DPP6): NOT enables, ISS

dopamine neurotransmitter receptor activity, coupled via Gi/Go (molecular function, GO:0001591)
- DRD3 (D(3) dopamine receptor): enables, ISS

double-stranded DNA 3'-5' DNA exonuclease activity (molecular function, GO:0008311)
- APEX1: enables, ISS

double-stranded DNA binding (molecular function, GO:0003690)
- HMGB2: enables, ISS

double-stranded RNA binding (molecular function, GO:0003725)
- PRKRIP1 (PRKR interacting protein 1): enables, ISS

endopeptidase activity (molecular function, GO:0004175)
- CASP3: enables, ISS
- NAPSA (Napsin-A): enables, ISS
- F9: enables, ISS

enzyme binding (molecular function, GO:0019899)
- EIF4E: enables, ISS

enzyme-substrate adaptor activity (molecular function, GO:0140767)
- PPP1R10 (Serine/threonine-protein phosphatase 1 regulatory subunit 10): enables, ISS

eukaryotic initiation factor 4E binding (molecular function, GO:0008190)
- EIF4G1 (Eukaryotic translation initiation factor 4 gamma, 1): enables, ISS
- EIF4EBP1 (Eukaryotic translation initiation factor 4E binding protein 1): enables, ISS
- ANGEL1 (RNA 2',3'-cyclic phosphatase ANGEL1): enables, ISS

eukaryotic initiation factor 4G binding (molecular function, GO:0031370)
- EIF4E: enables, ISS

exogenous lipid antigen binding (molecular function, GO:0030884)
- CD1D (Antigen-presenting glycoprotein CD1d): enables, ISS

extracellular matrix binding (molecular function, GO:0050840)
- ADGRG1: enables, ISS

follicle-stimulating hormone activity (molecular function, GO:0016913)
- FSHB (Follitropin subunit beta): enables, ISS

four-way junction DNA binding (molecular function, GO:0000400)
- HMGB3: enables, ISS
- HMGB2: enables, ISS

fructose-bisphosphate aldolase activity (molecular function, GO:0004332)
- ALDOC (Fructose-bisphosphate aldolase C): enables, ISS
- ALDOA (Fructose-bisphosphate aldolase A): enables, ISS

galactoside 2-alpha-L-fucosyltransferase activity (molecular function, GO:0008107)
- FUT2: enables, ISS

galactosylceramidase activity (molecular function, GO:0004336)
- GBA1 (Lysosomal acid glucosylceramidase): enables, ISS

galactosylgalactosylxylosylprotein 3-beta-glucuronosyltransferase activity (molecular function, GO:0015018)
- B3GAT1 (Galactosylgalactosylxylosylprotein 3-beta-glucuronosyltransferase 1): enables, ISS

galactosyltransferase activity (molecular function, GO:0008378)
- b4Gal-T7 (Beta-1,4-galactosyltransferase): enables, ISS
- A4GALT (Lactosylceramide 4-alpha-galactosyltransferase): enables, ISS

gamma-tubulin binding (molecular function, GO:0043015)
- BRCA2 (Breast cancer 2): enables, ISS

glucosylceramidase activity (molecular function, GO:0004348)
- GBA1: enables, ISS

glucosyltransferase activity (molecular function, GO:0046527)
- GBA1: enables, ISS

glutamate decarboxylase activity (molecular function, GO:0004351)
- GAD1 (Glutamate decarboxylase 1): enables, ISS

glutamate-gated calcium ion channel activity (molecular function, GO:0022849)
- GRIN2A: enables, ISS

glutathione peroxidase activity (molecular function, GO:0004602)
- GPX1 (Glutathione peroxidase 1): enables, ISS

glycolipid transfer activity (molecular function, GO:0017089)
- GLTP (Glycolipid transfer protein): enables, ISS

glycoprotein 6-alpha-L-fucosyltransferase activity (molecular function, GO:0008424)
- FUT8 (Alpha-(1,6)-fucosyltransferase): enables, ISS

guanine phosphoribosyltransferase activity (molecular function, GO:0052657)
- HPRT1 (Hypoxanthine-guanine phosphoribosyltransferase): enables, ISS

guanyl-nucleotide exchange factor activity (molecular function, GO:0005085)
- ALS2 (Alsin): contributes to, ISS

heme binding (molecular function, GO:0020037)
- CYP17A1 (Steroid 17-alpha-hydroxylase/17,20 lyase): enables, ISS
- CYP2D6: enables, ISS

heparan sulfate binding (molecular function, GO:1904399)
- PPIA (Peptidyl-prolyl cis-trans isomerase A): enables, ISS

heparan sulfate proteoglycan binding (molecular function, GO:0043395)
- APOE: enables, ISS

heparin binding (molecular function, GO:0008201)
- ANG: enables, ISS
- APOE: enables, ISS
- ADGRG1: enables, ISS

histamine receptor activity (molecular function, GO:0004969)
- HRH1 (Histamine H1 receptor): enables, ISS

histone H3K4me/H3K4me2/H3K4me3 demethylase activity (molecular function, GO:0034647)
- KDM5D (Lysine-specific demethylase 5D): enables, ISS

histone binding (molecular function, GO:0042393)
- ATRX: enables, ISS

histone reader activity (molecular function, GO:0140566)
- MDC1: enables, ISS

hormone activity (molecular function, GO:0005179)
- BGLAP (Osteocalcin): enables, ISS

hypotaurine monooxygenase activity (molecular function, GO:0047822)
- FMO3: enables, ISS

hypoxanthine phosphoribosyltransferase activity (molecular function, GO:0004422)
- HPRT1: enables, ISS

identical protein binding (molecular function, GO:0042802)
- PCDHB6: enables, ISS
- GAD1: enables, ISS
- ALDH5A1 (Succinate-semialdehyde dehydrogenase, mitochondrial): enables, ISS
- TGFB3 (Transforming growth factor beta): enables, ISS
- MSTN (Growth/differentiation factor 8): enables, ISS
- PCDHA7: enables, ISS
- DEFB1: enables, ISS
- APOE: enables, ISS
- PCDHA4: enables, ISS
- PCDHB8: enables, ISS
- SNCA: enables, ISS

insulin-like growth factor binding (molecular function, GO:0005520)
- IGF1R (Tyrosine-protein kinase receptor): enables, ISS

integrin binding (molecular function, GO:0005178)
- CD81: enables, ISS
- FGF2 (Fibroblast growth factor 2): enables, ISS
- PPIA: enables, ISS

interleukin-1 binding (molecular function, GO:0019966)
- IL1RAPL1 (Interleukin-1 receptor accessory protein-like 1): NOT enables, ISS

interleukin-15 receptor activity (molecular function, GO:0042010)
- IL2RB (Interleukin-2 receptor subunit beta): enables, ISS

interleukin-2 binding (molecular function, GO:0019976)
- IL2RB: enables, ISS

interleukin-2 receptor activity (molecular function, GO:0004911)
- IL2RB: enables, ISS

intracellularly ATP-gated chloride channel activity (molecular function, GO:0005260)
- CFTR: enables, ISS

kinase activator activity (molecular function, GO:0019209)
- EEF1A1: enables, ISS

kinase activity (molecular function, GO:0016301)
- CCL3: enables, ISS

kinase binding (molecular function, GO:0019900)
- RB1: enables, ISS

lactosylceramide 4-alpha-galactosyltransferase activity (molecular function, GO:0050512)
- A4GALT: enables, ISS

lactosylceramide alpha-2,3-sialyltransferase activity (molecular function, GO:0047291)
- ST3GAL5 (Lactosylceramide alpha-2,3-sialyltransferase): enables, ISS

ligand-gated sodium channel activity (molecular function, GO:0015280)
- SCNN1B (Epithelial sodium channel subunit beta): contributes to, ISS
- SCNN1G (Epithelial sodium channel subunit gamma): contributes to, ISS

lipid antigen binding (molecular function, GO:0030882)
- CD1D: enables, ISS

lipopolysaccharide binding (molecular function, GO:0001530)
- DEFB118 (Defensin beta 118): enables, ISS
- DEFB136 (Defensin beta 136): enables, ISS

lipoprotein lipase activity (molecular function, GO:0004465)
- LPL (Lipoprotein lipase): enables, ISS

low-density lipoprotein particle binding (molecular function, GO:0030169)
- PCSK9: enables, ISS

low-density lipoprotein particle receptor binding (molecular function, GO:0050750)
- APOE: enables, ISS

lysophosphatidic acid binding (molecular function, GO:0035727)
- TPP1 (Tripeptidyl-peptidase 1): enables, ISS

lysophosphatidic acid phosphatase activity (molecular function, GO:0052642)
- ACP3: enables, ISS

mRNA 3'-UTR binding (molecular function, GO:0003730)
- DDX5: enables, ISS

mRNA binding (molecular function, GO:0003729)
- RBMX: enables, ISS

magnesium ion binding (molecular function, GO:0000287)
- XYLT2 (Xylosyltransferase 2): enables, ISS

manganese ion binding (molecular function, GO:0030145)
- SOD2 (Superoxide dismutase [Mn], mitochondrial): enables, ISS
- XYLT2: enables, ISS

mannose-6-phosphate isomerase activity (molecular function, GO:0004476)
- MPI (Mannose-6-phosphate isomerase): enables, ISS

mast cell secretagogue receptor activity (molecular function, GO:1990595)
- MRGPRX2: enables, ISS

melanocyte-stimulating hormone receptor activity (molecular function, GO:0004980)
- MC5R: enables, ISS

metallodipeptidase activity (molecular function, GO:0070573)
- ACE: enables, ISS

metalloendopeptidase activity (molecular function, GO:0004222)
- ACE: enables, ISS

metalloendopeptidase inhibitor activity (molecular function, GO:0008191)
- NGF (Beta-nerve growth factor): enables, ISS

methylglyoxal synthase activity (molecular function, GO:0008929)
- TPI1 (Triosephosphate isomerase): enables, ISS

microtubule binding (molecular function, GO:0008017)
- CRIPT: enables, ISS
- MAPT (Microtubule-associated protein tau): enables, ISS

mitochondrial large ribosomal subunit binding (molecular function, GO:0140978)
- NDUFAB1 (Acyl carrier protein, mitochondrial): enables, ISS
